# PMC3470785-NIHMS377161-supplement-14.pdf-102-PLAGL1 PLAGL1

Organism: Homo sapiens
Source: Enrichr library Rummagene transcription factors
Set type: gene sets mined from supplementary tables of open-access papers
Resource: https://rummagene.com/

Genes (30):
ACOT7, ADARB1, ADD1, AGTR1, AMPD3, ANK3, ARHGEF16, ARPC2, CAPN11, CD8B, CD8B2, CDC14B, CDC14C, CSNK1D, DNAH9, ESRRG, GRK1, H1-6, HCK, HMGA2, ICA1, IL5, LAPTM4B, NEUROG3, NR4A3,
PRKCB, RFC1, SP110, STAG2, ZFHX3

Study: PMC3470785
